negative regulation of complement activation, alternative pathway
Rattus norvegicus, Gene Ontology annotations

Any process that stops, prevents, or reduces the frequency, rate or extent of complement activation by the alternative pathway.

Identifier: GO:0045957
Synonyms: down regulation of complement activation, alternative pathway; down-regulation of complement activation, alternative pathway; downregulation of complement activation, alternative pathway; negative regulation of complement cascade, alternative pathway
Parent terms: is a regulation of complement activation, alternative pathway; is a negative regulation of innate immune response; is a negative regulation of complement activation
Regulates: negatively regulates complement activation, alternative pathway
Aspect: biological process
Evidence codes: IBA biological aspect of ancestor; ISO sequence orthology

Genes annotated directly (3):
- Cd46 (CD46 molecule): involved in, ISO
- Susd4 (sushi domain containing 4): involved in, ISO
- Vsig4 (V-set and immunoglobulin domain containing 4): involved in, IBA; ISO
